regulation of response to oxidative stress
Gallus gallus, Gene Ontology annotations

Any process that modulates the frequency, rate or extent of response to oxidative stress.

Identifier: GO:1902882
Parent terms: is a regulation of response to stress
Regulates: regulates response to oxidative stress
Child terms with annotated genes: regulation of cellular response to oxidative stress (9); regulation of response to reactive oxygen species (9); negative regulation of response to oxidative stress (3)
Aspect: biological process
Evidence codes: IEA electronic annotation

Genes annotated directly (1):
- STOX1 (storkhead box 1): involved in, IEA

Further genes annotated to more specific terms (16):
- ATP7A (ATPase, Cu++ transporting, alpha polypeptide)
- CD36 (CD36 molecule)
- FBLN5 (fibulin 5)
- GCH1 (GTP cyclohydrolase 1)
- GGT7 (gamma-glutamyltransferase 7)
- MAPKAP1 (mitogen-activated protein kinase associated protein 1)
- NFE2L2 (nuclear factor, erythroid 2 like 2)
- PARK2 (parkin RBR E3 ubiquitin protein ligase)
- PINK1 (PTEN induced putative kinase 1)
- RBX1 (ring-box 1)
- SESN1 (sestrin 1)
- SESN2 (sestrin 2)
- SESN3 (sestrin 3)
- SESN4 (sestrin 4)
- SLC25A14 (solute carrier family 25 member 14)
- USP25 (ubiquitin specific peptidase 25)
